complement component 3 deficiency
Rattus norvegicus, Rat Genome Database disease ontology annotations

A complement deficiency that is characterized by deficiency of complement component 3 that increases susceptibility to infection and autoimmune diseases and has material basis in autosomal recessive inheritance of mutation in the C3 gene on chromosome 19p13.3, has symptom recurrent bacterial infections.

Identifier: DOID:8354
Synonyms: C3D; C3 deficiency; C3 deficiency, autosomal recessive; complement component 3 deficiency, autosomal recessive
Parent terms: is a complement deficiency
Evidence codes: ISO sequence orthology; ISS sequence or structural similarity

Genes annotated directly (1):
- C3 (complement C3): ISO from CTD; ISO from OMIM; ISO from ClinVar PMID:11139258; 1 more
